GO term: laminin-332 trimer
Species: Macaca mulatta
Database: Gene Ontology annotations
Description: A laminin complex composed of alpha3, beta3 and gamma2 polypeptide chains.
Identifier: GO:0005610
Synonyms: laminin-3A32 complex; laminin-5A complex
Parent terms: is a laminin trimer
Aspect: cellular component
Evidence codes: IEA electronic annotation

Genes annotated directly (3):
- LAMA3 (laminin subunit alpha 3): part of, IEA
- LAMB3 (laminin subunit beta 3): part of, IEA
- LAMC2 (laminin subunit gamma 2): part of, IEA
